Organism: Mus musculus
Source: Enrichr library miRTarBase 2017
Set type: experimentally supported targets of a microRNA
Resource: http://mirtarbase.mbc.nctu.edu.tw/

Genes (18):
Bbs1, Cd93, Cenpl, Cep170b, Foxk1, Sco1, Nfia, Nwd1, Pin1, Rbm34, St3gal5, St6galnac3, Tgm3, Ttn, Vps9d1, Zfp36l1, Zmat3, Zxdc

Gene list: mmu-miR-5107-5p
